GO term: ubiquitin conjugating enzyme binding
Species: Bos taurus
Database: Gene Ontology annotations
Description: Binding to a ubiquitin conjugating enzyme, any of the E2 proteins.
Identifier: GO:0031624
Parent terms: is a ubiquitin-like protein conjugating enzyme binding
Aspect: molecular function
Evidence codes: IBA biological aspect of ancestor; IEA electronic annotation

Genes annotated directly (1):
- ARIH2 (ariadne RBR E3 ubiquitin protein ligase 2): enables, IBA; IEA

Genes annotated directly: enables, IEA (7):
- FOXL2 (forkhead box L2)
- MARCHF6 (membrane associated ring-CH-type finger 6)
- MARCHF7 (membrane associated ring-CH-type finger 7)
- RNF125 (ring finger protein 125)
- TRAF6 (TNF receptor associated factor 6)
- TRIM72 (tripartite motif containing 72)
- ZMYM2 (zinc finger MYM-type containing 2)

Genes annotated directly: enables, IBA (13):
ANKIB1, ARIH1, LOC100336539, LOC101906182, RNF144A, RNF144B, RNF19A, RNF19B, SIAH1, SIAH2, SIAH3, TOLLIP, UBE3D
